Organism: Homo sapiens
Source: Probes & Drugs

Targets (43):
- ALDH1A1 (aldehyde dehydrogenase 1 family member A1): biochemical pActivity 4.47
- BLM (BLM RecQ like helicase): biochemical pActivity 6.05
- CHAT (choline O-acetyltransferase): inhibitor
- CHRM1 (cholinergic receptor muscarinic 1): biochemical pActivity 4.53
- CHRM2 (cholinergic receptor muscarinic 2): biochemical pActivity 4.53
- CHRM3 (cholinergic receptor muscarinic 3): biochemical pActivity 4.53
- CHRM4 (cholinergic receptor muscarinic 4): biochemical pActivity 4.53
- CHRM5 (cholinergic receptor muscarinic 5): biochemical pActivity 4.53
- CHRNA1 (cholinergic receptor nicotinic alpha 1 subunit): biochemical pActivity 5.0
- CHRNA10 (cholinergic receptor nicotinic alpha 10 subunit): biochemical pActivity 8.46; cellular pActivity 4.7
- CHRNA2 (cholinergic receptor nicotinic alpha 2 subunit): biochemical pActivity 8.46; cellular pActivity 4.7
- CHRNA3 (cholinergic receptor nicotinic alpha 3 subunit): biochemical pActivity 8.46; cellular pActivity 4.7
- CHRNA4 (cholinergic receptor nicotinic alpha 4 subunit): agonist; biochemical pActivity 8.68; cellular pActivity 6.52; drug target
- CHRNA5 (cholinergic receptor nicotinic alpha 5 subunit): biochemical pActivity 8.46; cellular pActivity 4.7
- CHRNA6 (cholinergic receptor nicotinic alpha 6 subunit): biochemical pActivity 8.46; cellular pActivity 4.7
- CHRNA7 (cholinergic receptor nicotinic alpha 7 subunit): biochemical pActivity 8.46; cellular pActivity 4.7
- CHRNA9 (cholinergic receptor nicotinic alpha 9 subunit): biochemical pActivity 8.46; cellular pActivity 4.7
- CHRNB1 (cholinergic receptor nicotinic beta 1 subunit): biochemical pActivity 5.54; cellular pActivity 5.2
- CHRNB2 (cholinergic receptor nicotinic beta 2 subunit): agonist; biochemical pActivity 8.68; cellular pActivity 6.52; drug target
- CHRNB3 (cholinergic receptor nicotinic beta 3 subunit): biochemical pActivity 8.46; cellular pActivity 4.7
- CHRNB4 (cholinergic receptor nicotinic beta 4 subunit): biochemical pActivity 8.46; cellular pActivity 4.7
- CHRND (cholinergic receptor nicotinic delta subunit): biochemical pActivity 5.54; cellular pActivity 5.2
- CHRNE (cholinergic receptor nicotinic epsilon subunit): biochemical pActivity 4.19
- CHRNG (cholinergic receptor nicotinic gamma subunit): biochemical pActivity 5.54; cellular pActivity 5.2
- CRTY: biochemical pActivity 5.32
- CYP19A1 (cytochrome P450 family 19 subfamily A member 1): inhibitor
- CYP2A13 (cytochrome P450 family 2 subfamily A member 13): biochemical pActivity 4.2
- CYP2A6 (cytochrome P450 family 2 subfamily A member 6): biochemical pActivity 4.97; cellular pActivity 5.36
- HTR3A (5-hydroxytryptamine receptor 3A): biochemical pActivity 4.15
- HTR3B (5-hydroxytryptamine receptor 3B): biochemical pActivity 4.15
- HTR3C (5-hydroxytryptamine receptor 3C): biochemical pActivity 4.15
- HTR3D (5-hydroxytryptamine receptor 3D): biochemical pActivity 4.15
- HTR3E (5-hydroxytryptamine receptor 3E): biochemical pActivity 4.15
- IMPA1 (inositol monophosphatase 1): biochemical pActivity 4.55
- KCND3 (potassium voltage-gated channel subfamily D member 3): blocker; biochemical pActivity 7.4
- KDM4E (lysine demethylase 4E): biochemical pActivity 4.4
- MAPT (microtubule associated protein tau): biochemical pActivity 4.65
- NACHRALPHA5: biochemical pActivity 5.26
- NACHRBETA2: biochemical pActivity 5.48
- PTGS1 (prostaglandin-endoperoxide synthase 1): biochemical pActivity 4.66
- SLC22A1 (solute carrier family 22 member 1): cellular pActivity 4.19
- SLC22A2 (solute carrier family 22 member 2): cellular pActivity 4.3
- TRPA1 (transient receptor potential cation channel subfamily A member 1): activator; biochemical pActivity 4.8; cellular pActivity 5.7

Compound: nicotine
